# DNA-directed RNA polymerase complex

Organism: Caenorhabditis elegans
Source: Gene Ontology annotations
Aspect: cellular component
Evidence codes: IEA electronic annotation

A protein complex that possesses DNA-directed RNA polymerase activity.

Genes annotated directly (2):
- let-611 (DNA-directed RNA polymerase III subunit RPC3): part of, IEA
- rpc-11 (DNA-directed RNA polymerase subunit;TFIIS-type domain-containing protein): part of, IEA

Further genes annotated to more specific terms (74):
ama-1, B0336.13, cdc-73, cdk-7, ctr-9, cyh-1, div-1, F02E9.10, F10E9.4, F26E4.4, gtf-2A2, gtf-2E1, gtf-2E2, gtf-2F1, gtf-2F2, gtf-2H1, gtf-2H2C, gtf-2H3, gtf-2H4, gtf-2H5, leo-1, M106.7, mnat-1, pafo-1, pqn-51,
pri-1, pri-2, rpac-19, rpac-40, rpb-10, rpb-11, rpb-12, rpb-2, rpb-3, rpb-4, rpb-5, rpb-6, rpb-7, rpb-8, rpb-9, rpc-1, rpc-2, rpc-25, rpoa-1, rpoa-12, rpoa-2, rpoa-49, rpom-1, rtfo-1, T24C4.5,
taf-1, taf-10, taf-11.1, taf-11.2, taf-11.3, taf-12, taf-13, taf-2, taf-3, taf-4, taf-5, taf-6.1, taf-6.2, taf-7.1, taf-7.2, taf-8, taf-9, tbp-1, twnk-1, W06E11.1, W09C3.4, xpb-1, Y47G6A.9, Y54E2A.8

Identifier: GO:0000428
Parent terms: is a RNA polymerase complex
Child terms with annotated genes: RNA polymerase III complex (17); RNA polymerase I complex (11); mitochondrial DNA-directed RNA polymerase complex (1); nuclear DNA-directed RNA polymerase complex (59)
